Organism: Mus musculus
Source: Mouse Genome Informatics, Mammalian Phenotype annotations of single-gene genotypes

Genes whose perturbation gives this phenotype (15):
- Ccl2 (C-C motif chemokine ligand 2): Ccl2<tm1Rol>/Ccl2<tm1Rol> PMID:17135576
- Col6a1 (collagen, type VI, alpha 1): Col6a1<tm1Gmb>/Col6a1<tm1Gmb> PMID:9817932; Col6a1<tm1Gmb>/Col6a1<+> PMID:9817932
- Dmd (dystrophin, muscular dystrophy): Dmd<mdx>/Dmd<mdx> PMID:3239377; Dmd<mdx>/Dmd<mdx> PMID:6583703; Dmd<mdx>/Y PMID:6583703; 2 more
- Dysf (dysferlin): Dysf<tm1Kcam>/Dysf<tm1Kcam> PMID:21060153
- Egln2 (egl-9 family hypoxia-inducible factor 2): Egln2<tm1Pec>/Egln2<tm1Pec> PMID:18176562
- Foxj3 (forkhead box J3): Foxj3<Gt(XL913)Byg>/Foxj3<Gt(XL913)Byg> PMID:19914232
- Gt(ROSA)26Sor (gene trap ROSA 26, Philippe Soriano): Gt(ROSA)26Sor<tm407(H1/tetO-RNAi:Large)Arte>/Gt(ROSA)26Sor<+> PMID:24132234
- Itga7 (integrin alpha 7): Itga7<tm1Burk>/Itga7<tm1Burk> PMID:22798625
- Ky (kyphoscoliosis peptidase): Ky<ky>/Ky<ky> PMID:1372391
- Plaa (phospholipase A2, activating protein): Plaa<em1Pmi>/Plaa<em1Pmi> PMID:28413018
- Scn8a (sodium channel, voltage-gated, type VIII, alpha): Scn8a<dmu>/Scn8a<dmu> PMID:11532991
- Sgcd (sarcoglycan, delta (dystrophin-associated glycoprotein)): Sgcd<tm1Kcam>/Sgcd<tm1Kcam> PMID:10481911
- Sgcg (sarcoglycan, gamma (dystrophin-associated glycoprotein)): Sgcg<tm1Oza>/Sgcg<tm1Oza> PMID:12609501
- Stim1 (stromal interaction molecule 1): Stim1<tm1.1Pg>/Stim1<+> PMID:31666234
- Synm (synemin, intermediate filament protein): Synm<tm1.1(KOMP)Vlcg>/Synm<tm1.1(KOMP)Vlcg> PMID:25567810

Further genes annotated to more specific terms (16):
- Cryab (crystallin, alpha B)
- Vcp (valosin containing protein)
- Large1 (LARGE xylosyl- and glucuronyltransferase 1)
- Des (desmin)
- Scyl1 (SCY1-like 1 (S. cerevisiae))
- Maml1 (mastermind like transcriptional coactivator 1)
- Pfkm (phosphofructokinase, muscle)
- Plec (plectin)
- Fkrp (fukutin related protein)
- Ano5 (anoctamin 5)
- Ttn (titin)
- Sgcb (sarcoglycan, beta (dystrophin-associated glycoprotein))
- Slc8a3 (solute carrier family 8 (sodium/calcium exchanger), member 3)
- Lama2 (laminin, alpha 2)
- Cav3 (caveolin 3)
- Asnsd1 (asparagine synthetase domain containing 1)

Phenotype: skeletal muscle necrosis
morphological changes resulting from pathological death of skeletal muscle tissue; usually due to irreversible damage
Identifier: MP:0003852
Synonyms: necrotic skeletal muscle; necrotic skeletal muscles
Parent terms: is a abnormal skeletal muscle morphology
Child terms with annotated genes: skeletal muscle fiber necrosis (18)
